GO term: positive regulation of synaptic vesicle priming
Species: Mus musculus
Database: Gene Ontology annotations
Description: Any process that increases the frequency, rate or extent of synaptic vesicle priming. Synaptic vesicle priming is the formation of SNARE-containing complexes, bringing synaptic vesicle membrane and plasma membranes into close proximity and thereby facilitating membrane fusion.
Identifier: GO:0010808
Parent terms: is a regulation of synaptic vesicle priming; is a positive regulation of protein-containing complex assembly
Regulates: positively regulates synaptic vesicle priming
Aspect: biological process
Evidence codes: ISO sequence orthology; ISS sequence or structural similarity

Genes annotated directly (3):
- Rims1 (regulating synaptic membrane exocytosis 1): involved in, ISO
- Stxbp1 (syntaxin binding protein 1): involved in, ISO
- Unc13b (unc-13 homolog B): involved in, ISS; ISO
